Gene set: HP_ABNORMAL_HAIRSHAFT_MORPHOLOGY
Species: Homo sapiens
Database: MSigDB 2026.2.Hs, Human Phenotype Ontology
Description: Abnormal hairshaft morphology. An abnormal structure of the hairshaft, i.e., of the nongrowing portion of a hair that protrudes from the skin. []
Exact source: HP:0003328

Members (43):
AARS1 ASL ATP7A BCS1L CARS1 CDH3 CLCN6 DBR1 DCLRE1C DSG4 ERCC2 ERCC3 GAN GJA1 GTF2E2 GTF2H5 HEPHL1 KDF1 KRT25 KRT81 KRT83 KRT85 LMNA MARS1 MPLKIP
NECTIN1 NECTIN4 PADI3 PEX1 PEX6 PORCN RAG1 RAG2 RNF113A SKIC2 SKIC3 SPINK5 ST14 TARS1 TCHH TGM3 TP63 WRN
